Gene set: SEMAGACESTAT
Species: Homo sapiens
Database: Harmonizome dataset DGIdb Drug Targets 2026
Link: https://dgidb.org/results?searchType=drug&searchTerms=SEMAGACESTAT
Set type: drug
Association: protein-drug associations by data aggregation and curation
Measurement: association by data aggregation

Genes (8):
GYG1, NCSTN, PSEN2, PSENEN, APH1B, APH1A, PSEN1, GLUL
